Organism: Homo sapiens
Source: Gene Ontology annotations
Aspect: biological process
Evidence codes: IBA biological aspect of ancestor; IC inferred by curator; IDA direct assay; IEA electronic annotation; IGI genetic interaction; IMP mutant phenotype; ISS sequence or structural similarity; NAS non-traceable author statement

Genes annotated directly (21):
- ACACB (acetyl-CoA carboxylase beta): involved in, IEA
- ADORA1 (adenosine A1 receptor): involved in, IEA
- ADRA2A (adrenoceptor alpha 2A): involved in, IGI with UniProtKB:P25962 PMID:10948198
- ALK (ALK receptor tyrosine kinase): involved in, ISS; IEA
- APOA2 (apolipoprotein A2): involved in, IDA PMID:14967812
- APOC1 (apolipoprotein C1): involved in, IDA PMID:15576844; IBA
- APOC3 (apolipoprotein C3): involved in, IDA PMID:15576844
- BSCL2 (BSCL2 lipid droplet biogenesis associated, seipin): involved in, ISS
- C1QTNF5 (C1q and TNF related 5): involved in, IC PMID:34887495
- CIDEA (cell death inducing DFFA like effector a): involved in, IMP PMID:15919794; IDA PMID:26118629; ISS; IEA
- CIDEC (cell death inducing DFFA like effector c): involved in, IDA PMID:18334488; IDA PMID:23399566; IEA
- ENDOU (endonuclease, poly(U) specific): involved in, IGI with FB:FBgn0030251 PMID:37803019
- HCAR1 (hydroxycarboxylic acid receptor 1): involved in, IDA PMID:19047060; IEA
- HCAR2 (hydroxycarboxylic acid receptor 2): involved in, ISS
- HCAR3 (hydroxycarboxylic acid receptor 3): involved in, IDA PMID:19561068
- IL1B (interleukin 1 beta): involved in, IDA PMID:19032770
- INS (insulin): involved in, NAS PMID:11742412; IMP PMID:24675707
- PDE3B (phosphodiesterase 3B): involved in, IMP PMID:11641262
- PLIN5 (perilipin 5): involved in, IEA
- PRKAA1 (protein kinase AMP-activated catalytic subunit alpha 1): involved in, ISS; IEA
- TNF (tumor necrosis factor): involved in, IDA PMID:19032770

Further genes annotated to more specific terms (7):
SORL1, AKT1, MFSD2A, PAK4, GPLD1, PLIN1, ETFBKMT

GO term: negative regulation of lipid catabolic process
Any process that stops, prevents, or reduces the frequency, rate or extent of the chemical reactions and pathways resulting in the breakdown of lipids.
Identifier: GO:0050995
Synonyms: down regulation of lipid catabolic process; down-regulation of lipid catabolic process; downregulation of lipid catabolic process; negative regulation of lipid breakdown; negative regulation of lipid catabolism; negative regulation of lipid degradation
Parent terms: is a negative regulation of catabolic process; is a negative regulation of lipid metabolic process; is a regulation of lipid catabolic process
Regulates: negatively regulates lipid catabolic process
Child terms with annotated genes: negative regulation of triglyceride catabolic process (7); negative regulation of phosphatidylcholine catabolic process (1); negative regulation of fatty acid beta-oxidation (5)
